Gene set: Submucosal Gland Serous Cells (id:571)
Species: Homo sapiens
Database: Enrichr library HuBMAP ASCT plus B augmented w RNAseq Coexpression
Set type: marker genes of a cell type
Resource: https://hubmapconsortium.github.io/ccf-asct-reporter/

Genes (102):
- KLHL6 (kelch like family member 6)
- FPR1 (formyl peptide receptor 1)
- LYZ (lysozyme)
- GBP4 (guanylate binding protein 4)
- MEFV (MEFV innate immunity regulator, pyrin)
- P2RY13 (purinergic receptor P2Y13)
- DAPP1 (dual adaptor of phosphotyrosine and 3-phosphoinositides 1)
- CD300LF (CD300 molecule like family member f)
- MNDA (myeloid cell nuclear differentiation antigen)
- TYROBP (transmembrane immune signaling adaptor TYROBP)
- PIK3CG (phosphatidylinositol-4,5-bisphosphate 3-kinase catalytic subunit gamma)
- SLA (Src like adaptor)
- ARHGAP15 (Rho GTPase activating protein 15)
- CYTIP (cytohesin 1 interacting protein)
- SLC11A1 (solute carrier family 11 member 1)
- LILRB4 (leukocyte immunoglobulin like receptor B4)
- PIGR (polymeric immunoglobulin receptor)
- CD84 (CD84 molecule)
- HCK (HCK proto-oncogene, Src family tyrosine kinase)
- NCF1 (neutrophil cytosolic factor 1)
- FCER1G (Fc epsilon receptor Ig)
- FCGR2A (Fc gamma receptor IIa)
- LTF (lactotransferrin)
- LRG1 (leucine rich alpha-2-glycoprotein 1)
- RNASE6 (ribonuclease A family member 6)
- MYO1F (myosin IF)
- NCF4 (neutrophil cytosolic factor 4)
- CYBB (cytochrome b-245 beta chain)
- HSH2D (hematopoietic SH2 domain containing)
- GAPT (GRB2 binding adaptor protein, transmembrane)
- CLEC12A (C-type lectin domain family 12 member A)
- C16orf54 (chromosome 16 open reading frame 54)
- SASH3 (SAM and SH3 domain containing 3)
- TNFSF13B (TNF superfamily member 13b)
- SIGLEC10 (sialic acid binding Ig like lectin 10)
- PTPRC (protein tyrosine phosphatase receptor type C)
- CD163 (CD163 molecule)
- CTSS (cathepsin S)
- PRR4 (proline rich 4)
- BIN2 (bridging integrator 2)
- ITGAL (integrin subunit alpha L)
- LCP2 (lymphocyte cytosolic protein 2)
- NCKAP1L (NCK associated protein 1 like)
- FCN1 (ficolin 1)
- TLR8 (toll like receptor 8)
- FGR (FGR proto-oncogene, Src family tyrosine kinase)
- DOCK8 (dedicator of cytokinesis 8)
- KCNE3 (potassium voltage-gated channel subfamily E regulatory subunit 3)
- PECAM1 (platelet and endothelial cell adhesion molecule 1)
- MS4A6A (membrane spanning 4-domains A6A)
- CSF2RA (colony stimulating factor 2 receptor subunit alpha)
- MS4A7 (membrane spanning 4-domains A7)
- PLEK (pleckstrin)
- PLAC8 (placenta associated 8)
- JAML (junction adhesion molecule like)
- CR1 (complement C3b/C4b receptor 1 (Knops blood group))
- LST1 (leukocyte specific transcript 1)
- PIK3AP1 (phosphoinositide-3-kinase adaptor protein 1)
- ADGRE2 (adhesion G protein-coupled receptor E2)
- RGS18 (regulator of G protein signaling 18)
- CLEC7A (C-type lectin domain containing 7A)
- LAIR1 (leukocyte associated immunoglobulin like receptor 1)
- LILRA5 (leukocyte immunoglobulin like receptor A5)
- TRAF3IP3 (TRAF3 interacting protein 3)
- CIITA (class II major histocompatibility complex transactivator)
- CASP10 (caspase 10)
- TAGAP (T cell activation RhoGTPase activating protein)
- SIGLEC9 (sialic acid binding Ig like lectin 9)
- LILRA2 (leukocyte immunoglobulin like receptor A2)
- MPEG1 (macrophage expressed 1)
- CYTH4 (cytohesin 4)
- TLR2 (toll like receptor 2)
- EVI2B (ecotropic viral integration site 2B)
- AOAH (acyloxyacyl hydrolase)
- GPR65 (G protein-coupled receptor 65)
- FCGR2B (Fc gamma receptor IIb)
- PARVG (parvin gamma)
- CD53 (CD53 molecule)
- PTAFR (platelet activating factor receptor)
- ALPK1 (alpha kinase 1)
- FCGR3A (Fc gamma receptor IIIa)
- FCGR2C (Fc gamma receptor IIc (gene/pseudogene))
- CFLAR (CASP8 and FADD like apoptosis regulator)
- LILRB2 (leukocyte immunoglobulin like receptor B2)
- CSF3R (colony stimulating factor 3 receptor)
- CD180 (CD180 molecule)
- ADAM28 (ADAM metallopeptidase domain 28)
- FGL2 (fibrinogen like 2)
- LILRA1 (leukocyte immunoglobulin like receptor A1)
- LRRC25 (leucine rich repeat containing 25)
- FGD2 (FYVE, RhoGEF and PH domain containing 2)
- NFAM1 (NFAT activating protein with ITAM motif 1)
- CCR2 (C-C motif chemokine receptor 2)
- CD300A (CD300a molecule)
- LPO (lactoperoxidase)
- VNN2 (vanin 2)
- SNX20 (sorting nexin 20)
- IGSF6 (immunoglobulin superfamily member 6)
- TNFSF10 (TNF superfamily member 10)
- ITGAX (integrin subunit alpha X)
- AIF1 (allograft inflammatory factor 1)
- HLA-DRA (major histocompatibility complex, class II, DR alpha)
